Ovarian Clear Cell Carcinoma
Homo sapiens, Harmonizome dataset DisGeNET Gene-Disease Associations

Link: https://www.disgenet.org/browser/0/1/0/C3544205
Set type: disease
Association: gene-disease associations curated from genetic association studies
Measurement: genetic association by data aggregation from genome-wide association and other genetic association studies

Genes (95):
- ACTB (actin beta)
- AFP (alpha fetoprotein)
- AKT1 (AKT serine/threonine kinase 1)
- ALDH1A1 (aldehyde dehydrogenase 1 family member A1)
- ANXA4 (annexin A4)
- APELA (apelin receptor early endogenous ligand)
- ARHGEF7 (Rho guanine nucleotide exchange factor 7)
- ARID1A (AT-rich interaction domain 1A)
- ARID1B (AT-rich interaction domain 1B)
- ASCC1 (activating signal cointegrator 1 complex subunit 1)
- AURKA (aurora kinase A)
- BCL2 (BCL2 apoptosis regulator)
- BRAF (B-Raf proto-oncogene, serine/threonine kinase)
- BTG3 (BTG anti-proliferation factor 3)
- CCNE1 (cyclin E1)
- CD274 (CD274 molecule)
- CD40 (CD40 molecule)
- CD44 (CD44 molecule (IN blood group))
- CD47 (CD47 molecule)
- CDCP1 (CUB domain containing protein 1)
- CEACAM5 (CEA cell adhesion molecule 5)
- CHEK1 (checkpoint kinase 1)
- CLSPN (claspin)
- COL11A2 (collagen type XI alpha 2 chain)
- CSTB (cystatin B)
- CTNNB1 (catenin beta 1)
- CYLD (CYLD lysine 63 deubiquitinase)
- DCLK1 (doublecortin like kinase 1)
- EGF (epidermal growth factor)
- EGFR (epidermal growth factor receptor)
- ELAVL2 (ELAV like RNA binding protein 2)
- ERBB2 (erb-b2 receptor tyrosine kinase 2)
- ESR2 (estrogen receptor 2)
- EZH2 (enhancer of zeste 2 polycomb repressive complex 2 subunit)
- F2RL1 (F2R like trypsin receptor 1)
- F3 (coagulation factor III, tissue factor)
- GPC3 (glypican 3)
- GRN (granulin precursor)
- GSK3B (glycogen synthase kinase 3 beta)
- HDAC6 (histone deacetylase 6)
- HIF1A (hypoxia inducible factor 1 subunit alpha)
- HNF1B (HNF1 homeobox B)
- IGF1 (insulin like growth factor 1)
- IL6 (interleukin 6)
- KRAS (KRas proto-oncogene, GTPase)
- LAT (linker for activation of T cells)
- MAP2K1 (mitogen-activated protein kinase kinase 1)
- MAP2K7 (mitogen-activated protein kinase kinase 7)
- MAPK3 (mitogen-activated protein kinase 3)
- MCM2 (minichromosome maintenance complex component 2)
- MDM2 (MDM2 proto-oncogene)
- MET (MET proto-oncogene, receptor tyrosine kinase)
- MLH1 (mutL homolog 1)
- MRC1 (mannose receptor C-type 1)
- MSH2 (mutS homolog 2)
- MUC16 (mucin 16, cell surface associated)
- NAPSA (napsin A aspartic peptidase)
- NFKB1 (nuclear factor kappa B subunit 1)
- NSD2 (nuclear receptor binding SET domain protein 2)
- PARP1 (poly(ADP-ribose) polymerase 1)
- PEA15 (proliferation and apoptosis adaptor protein 15)
- PGR (progesterone receptor)
- PIK3CA (phosphatidylinositol-4,5-bisphosphate 3-kinase catalytic subunit alpha)
- PIK3CB (phosphatidylinositol-4,5-bisphosphate 3-kinase catalytic subunit beta)
- PIK3CD (phosphatidylinositol-4,5-bisphosphate 3-kinase catalytic subunit delta)
- PIK3CG (phosphatidylinositol-4,5-bisphosphate 3-kinase catalytic subunit gamma)
- PLK1 (polo like kinase 1)
- PPM1D (protein phosphatase, Mg2+/Mn2+ dependent 1D)
- PPP2R1A (protein phosphatase 2 scaffold subunit Aalpha)
- PTEN (phosphatase and tensin homolog)
- PTGS2 (prostaglandin-endoperoxide synthase 2)
- PTH (parathyroid hormone)
- PTHLH (parathyroid hormone like hormone)
- PTK2B (protein tyrosine kinase 2 beta)
- PTPA (protein phosphatase 2 phosphatase activator)
- RSF1 (remodeling and spacing factor 1)
- SERPINE1 (serpin family E member 1)
- SETD2 (SET domain containing 2, histone lysine methyltransferase)
- SFN (stratifin)
- SLC7A5 (solute carrier family 7 member 5)
- SMARCA1 (SNF2 related chromatin remodeling ATPase 1)
- SMUG1 (single-strand-selective monofunctional uracil-DNA glycosylase 1)
- SP1 (Sp1 transcription factor)
- SPP1 (secreted phosphoprotein 1)
- SRA1 (steroid receptor RNA activator 1)
- STAT3 (signal transducer and activator of transcription 3)
- STK3 (serine/threonine kinase 3)
- TERT (telomerase reverse transcriptase)
- TP53 (tumor protein p53)
- UGT1A1 (UDP glucuronosyltransferase family 1 member A1)
- USP28 (ubiquitin specific peptidase 28)
- VCAN (versican)
- VIM (vimentin)
- WT1 (WT1 transcription factor)
- ZNF217 (zinc finger protein 217)
